# microtubule end

Organism: Schizosaccharomyces pombe
Source: Gene Ontology annotations
Aspect: cellular component
Evidence codes: IDA direct assay

Any end of a microtubule. Microtubule ends differ in that the so-called microtubule plus-end is the one that preferentially grows by polymerization, with respect to the minus-end.

Genes annotated directly (3):
- tip1 (CLIP170 family protein Tip1): is active in, IDA (existence overlaps mitotic interphase) PMID:11007487
- tea1 (cell end marker Tea1): is active in, IDA (existence overlaps mitotic interphase) PMID:12034771
- tea2 (kinesin family plus-end directed microtubule motor Tea2): is active in, IDA (existence overlaps mitotic interphase) PMID:11018050

Further genes annotated to more specific terms (13):
- alp11 (tubulin-specific chaperone cofactor B)
- alp14 (microtubule polymerase alp14)
- alp7 (kinetochore-associated protein Alp7)
- dis1 (TOG/XMAP215 microtubule plus end tracking polymerase Dis1)
- dli1 (meiotic dynein intermediate light chain Dli1/Dil1)
- klp2 (kinesin-14 family minus-end directed microtubule motor Klp2)
- klp6 (kinesin-8 family plus-end directed microtubule motor Klp6)
- mal3 (microtubule-binding protein Mal3)
- mcp1 (protein mcp1)
- peg1 (CLASP family microtubule-associated protein)
- rsp1 (random septum position protein, DNAJ domain protein Rsp1)
- ssm4 (dynactin microtubule-binding subunit, p150-Glued Ssm4)
- tea4 (tip elongation aberrant protein Tea4)

Identifier: GO:1990752
Parent terms: is a cellular anatomical structure; part of microtubule
Child terms with annotated genes: microtubule plus-end (15); microtubule minus-end (3); mitotic spindle astral microtubule end (1); post-anaphase array microtubule end (1)
